Organism: Mus musculus
Source: Gene Ontology annotations
Aspect: biological process
Evidence codes: IBA biological aspect of ancestor; IDA direct assay; IEA electronic annotation; IMP mutant phenotype; ISO sequence orthology; ISS sequence or structural similarity

Genes annotated directly (9):
- Cdk5rap3 (CDK5 regulatory subunit associated protein 3): acts upstream of or within, ISO PMID:23152784 | involved in, IMP PMID:30635284; ISS; ISO
- Ufc1 (ubiquitin-fold modifier conjugating enzyme 1): acts upstream of or within, ISO; ISO PMID:23152784 | involved in, IMP PMID:33372156; IEA; ISO
- Uba5 (ubiquitin-like modifier activating enzyme 5): acts upstream of or within, ISO; ISO PMID:23152784 | involved in, IDA PMID:20018847; IDA PMID:21304510; IMP PMID:33372156; IBA; 2 more
- Ufm1 (ubiquitin-fold modifier 1): involved in, IDA PMID:20018847; IDA PMID:21494687; IEA; ISO
- Abce1 (ATP-binding cassette, sub-family E member 1): acts upstream of or within, ISO
- Ufl1 (UFM1 specific ligase 1): acts upstream of or within, ISO PMID:23152784 | involved in, IEA; ISS; ISO
- Ddrgk1 (DDRGK domain containing 1): involved in, ISS; IEA; ISO
- Ufsp1 (UFM1-specific peptidase 1): acts upstream of or within, ISO | involved in, IEA; ISO
- Ascc3 (activating signal cointegrator 1 complex subunit 3): acts upstream of or within, ISO

GO term: protein ufmylation
Covalent attachment of the ubiquitin-like protein UFM1 to another protein.
Identifier: GO:0071569
Parent terms: is a protein modification by small protein conjugation
Child terms with annotated genes: protein polyufmylation (5)
